Gene set: glycosylphosphatidylinositol-n-acetylglucosaminyltransferase (gpi-gnt) complex
Species: Homo sapiens
Database: Harmonizome dataset COMPARTMENTS Text-mining Protein Localization Evidence Scores
Description: An enzyme complex that catalyzes the transfer of GlcNAc from UDP-GlcNAc to an acceptor phosphatidylinositol, the first step in the production of GPI anchors for cell surface proteins. The complex contains PIG-A, PIG-C, PIG-H, PIG-Q, PIG-P, and DPM2 in human, and Eri1p, Gpi1p, Gpi2p, Gpi15p, Gpi19p, and Spt14p in budding yeast. (Gene Ontology, GO_0000506)
Set type: cellular component
Association: protein-cellular component associations from automated text-mining of biomedical literature
Measurement: association by text-mining

Genes (20):
PIGP, PIGC, PIGH, DSCR4, RIPPLY3, PIGA, DPM2, PIGL, PIGF, PIGY, GPC4, SETD1B, DPM1, KCNE2, FZD7, KMT2B, KCNE1, SETD1A, MGAT4C, MGAT5
